Organism: Mus musculus
Source: ChIP-Atlas target genes
Method: ChIP-seq peaks within 1 kb of the transcription start site, averaged over public experiments; at most 1,000 genes are listed

Genes ranked by mean peak score (999):
Sh3bp5, Itgb4, Sdhaf1, Cox18, Egfr, Pax6, Nedd8, Gmpr2, Igfbp6, Haspin, Tmem243, Xab2, Pet100, Cxcl15, Emc2, Zfp142, Bcs1l, Foxn3, 2010315B03Rik, Yif1b, Sbf2, Tomm40l, Apoa2, Errfi1, Ptprf,
Utp11, Tfcp2l1, Mdm4, Trip12, Fbxo36, Pank1, Pgs1, Txndc2, Hook2, Zfp41, Ppt2, Acaa1a, Cops4, Myd88, Stt3a, Zcchc3, 6820408C15Rik, Gapdhs, Btrc, Smg1, Zfp51, Sfta2, Mtln, Gm973, Aldh3a2,
Atp6v0d1, Pnp, Thg1l, Timm10, Bahcc1, Nadk, Rbm25, Tpcn1, Drc10, Ubap2, Esyt2, Taok3, Lactb, Asnsd1, Asdurf, Mocs1, Sgo2a, Shcbp1, Nf2, Spsb3, Nubp2, Gps2, Rassf7, Abcf1, Efna1,
Cep170b, Dcaf15, Pcid2, Cul4a, Gas7, Rgl2, Zfp869, BC052040, Psmd1, Ifi27, Plekhd1, Yipf4, Magi3, Gatad2a, Traf7, Gm33989, Mpc2, Dcaf6, Rasgef1a, Ces1d, Atxn7l1, Taf15, Lig3, Klf13, Tmtc3,
Cep290, Kmt2a, Pcm1, Phaf1, Gbe1, Smpd3, Idi1, Tox4, Rab2b, Igsf6, Gm45871, Pygo2, Baiap2l1, Tbl2, Lgi3, Mtmr10, Mtmr6, Drap1, AI837181, Pde4c, Zfp821, Klf9, Slc25a25, Dhx36, Slc39a9,
Erh, Ppfibp2, Zfp873, Ric8a, Bet1l, Cldn7, Lrrfip1, Sprtn, Exoc8, Mob2, Limd2, Ints4, Srrt, Ppp1r16a, Apba1, Blcap, Zscan20, Gemin4, Dbil5, Timm10b, Arfip2, Trim2, Hrct1, Zfp760, Ppme1,
C2cd3, H4c14, Nrde2, Riok1, Cage1, Gtpbp1, Nr6a1, Tasp1, Selenok, Slc3a2, Pars2, Mettl18, BC055324, Ammecr1l, Rap2b, Zfp958, Wdr5b, Shisa5, Bard1, Cthrc1, Tmed2, Paf1, Med29, Tmem106a, Zdhhc7,
Prss48, Rae1, Rps27l, Ipo11, Hnrnpul1, Gramd2a, Krt13, Zfp120, Timm21, Fbxo15, Ate1, Setdb2, Gm45935, Cab39l, Nup155, Arhgap24, Tsacc, Cct3, B230307C23Rik, Kcne2, Mlc1, Trio, Setd1a, Zfp623, Foxp1,
Zscan12, Map3k3, Uck1, Ppp6c, Atp6ap1, Zfp207, Prag1, Trim21, Ube2f, Tcf3, Metap1d, Stk40, Snrpb2, Zfp526, Orai3, Ippk, Borcs5, Nt5c2, Mrps16, Pkm, Epb41l1, Rcan1, Mrps30, Fbxo47, Hjurp,
A730008H23Rik, Hacl2, Pla2g4f, Sf3b5, Gm32856, Cfdp1, Rplp0, Pank3, Prdm4, Fcer1g, Dstn, Sqstm1, Adprs, Cyth1, Ndufa5, Asb15, Ddx49, Cope, Ormdl3, Mims2, P4hb, Ccser2, Zfp106, Gm20939, Elac2,
Pxmp4, Exoc5, Ap5m1, Rps21, Ppp3ca, Filip1, Vps28, Cox7c, Tpra1, Timm22, Actr10, Sec23a, Ska2, Prr11, Tspan9, Schip1, Polr3h, Gins2, Ttc13, Arv1, Eif2ak3, Slc25a19, Mtch1, Sar1a, Ulk4,
Ndufb3, Hycc2, Knl1, Nol11, Mal2, Ovgp1, Sftpb, Ccdc90b, Evi5l, Vnn3, Trmt2a, Ranbp1, Cactin, Atf7, Zfp963, Uspl1, Calr, Xpo1, Arhgap17, Sf3b1, Mrnip, Eif2b5, Fxr2, Mtf2, Muc1,
Spata18, Tti2, Erbb3, Rilp, Rbm27, Taok1, Rps26, Rnf13, Wdr45, Lamp3, Ephb3, Trmt10b, Thoc6, Hcfc1r1, Adamts10, Slco2a1, Pias4, Cers2, Erdr1x, Castor2, Myl12b, Ccni, 2010109A12Rik, Scgb1c1, Clic4,
Zfyve26, Rad51b, Zfp53, Taf10, Zfp932, Rangap1, Mien1, Wipi1, Dhx35, Mia2, Rpl5, H2-T10, Emsy, Wbp1l, Ndufa12, Sp1, Cnot8, Syt7, Ly6c1, Rsbn1, Naa35, Kdg4, Myo9b, Haus8, Rtl5,
Cgrrf1, Zmym4, Pcf11, Poglut2, Bivm, Specc1, Mknk2, Pym1, Tpst2, Rcan2, Shroom3, Thrap3, Tial1, Ctsd, Oard1, Nfya, Hemk2, Fbxw7, Ube2n, Invs, Erp44, Ccdc150, Arhgef1, Prkcsh, Odad3,
Leprot, Tcaim, Nrbp2, Prmt2, Gm5544, Mdfic, Tbc1d10b, Mylpf, Fbxl13, Armc10, Rbpjl, Matn4, Tcf4, Dcdc2b, Cntfr, Vamp4, Nup58, Dusp18, 4921536K21Rik, 9930012K11Rik, Rhbdd2, Pdlim5, Fchsd2, Myo1e, Eprs1,
Mvd, Snx11, Ltbp3, Palb2, Dctn5, Rpl15, Nkiras1, Rundc1, Ptges3l, Krt8, Ube2i, Tab1, Gramd1c, Ddit3, Cldn18, Oplah, Cfap46, Fitm2, Usp5, Slc52a3, Cdca3, Plch2, Tecrl, Zfp74, Htra2,
Ralb, Znhit1, Plod3, Clic3, Atp5mc2, Klhl24, Rnaseh2a, C2cd2l, Znhit3, Ndufaf3, Mthfr, Clcn6, Tmem170, Gatd3a, Lrrc51, Hmgcs1, Thoc1, Gm38396, Klhl26, Il17rc, Lbr, Cav2, Efhc1, Plppr2, Uqcrq,
Mroh1, Zfp13, Tut1, AB010352, Kctd5, Sparc, Rbis, Kmt5c, Ccn2, Tshr, Mia, Zfp97, Castor1, Tsen34, Mboat7, Zfp59, Nop14, Grk4, Ptbp1, Mapk1, Ergic3, 6430550D23Rik, Sars2, Mrps12, Hibadh,
Kifc1, Zfp143, Arl6ip1, Rnf40, Cfap119, Plcxd2, Xxylt1, Snrpd3, Gucd1, Tmem218, Ercc2, Psat1, Trib1, Mfsd8, Wdr43, Ptk6, Ccnl1, Mycbp2, Cdk20, Tjp2, Tef, Fam168a, Ppp1r8, Spata6l, Ubn2,
Wasf1, Cdc40, Spsb2, Bbs10, Eppk1, Dolpp1, Exo5, Adissp, Six5, Echdc3, Prcd, Isoc2a, Retsat, Elmod3, E4f1, Cep131, Ccdc97, Zfp719, Lin52, Aldh6a1, Nsun7, P2rx4, Phf12, Rbm18, Mrrf,
Dnaja1, Mpv17, Cav1, Slmap, Ddost, Plekhb1, Hspa1l, Hspa1a, Crkl, Ldhb, Kash5, Xpnpep1, Abl2, Fbxo46, Ndufa9, Actr6, Tcof1, Amotl2, Ercc3, Ppp2r1a, G3bp1, Zbtb40, Aph1c, Polr3k, Apba3,
Nup54, Krtap1-5, Zfp955a, Hoga1, Sdhb, Lipt1, Shc1, Cks1b, Slc39a3, Gclm, Abhd18, Nphp3, Med17, Zfp128, Dcpp3, Scrn2, Per3, Slc25a32, Dcaf13, Tep1, Gm10033, Smndc1, Atp5mc3, Cdca8, Airim,
Kdm8, Peak1, Hmg20a, Myo1h, Misp3, Top3b, Dnal1, Dcp1a, Traf3ip2, Ghr, Ap2m1, Zfp628, Gpn1, Rab11fip2, Pdcd6, Trpm7, Nsun6, Afg1l, Slc68a2, Cdr2, Erc1, Zfp955b, Skp1, Nr1d1, Dlc1,
Stoml2, Rpn2, Mroh8, Psme1, Nelfa, Cib4, Glce, Hyou1, Tpcn2, Fdxacb1, Cfap68, Gm10778, Fcgrt, Ankrd39, Cbx8, Rpgrip1l, Fto, Zfp433, Gm32687, Yif1a, Gabarap, Gm6712, Klhdc7a, C2cd5, Virma,
Plcxd1, Nudt15, Bbx, Fam220a, Zfp975, Polq, Tmco6, Stam, Ints12, Gstcd, Trappc9, Tfip11, Scnn1g, Ppp1r35, Pik3ca, Prkcd, Rsrc1, Rad54l2, Pip5k1c, Irx2, Ccdc12, Chchd5, Mtus1, Dlgap4, Pts,
Relch, Pign, Trim12c, Rbsn, Crebrf, 1110004F10Rik, Letm2, Srp9, Ralgapb, Rpl41, Aph1a, Ttc36, Arhgap18, Zkscan5, Txn1, Dennd6b, AI429214, Kdm4b, Gm815, Atr, 1700065D16Rik, Lsg1, Polr1f, Ntmt1, Poc5,
H2-T22, Gm6034, Dab2ip, Zfp1007, Sdccag8, Cep170, Rxylt1, Hps5, Gtf2h1, Mfap3, Fam114a2, 2010003K11Rik, Mvk, Mmab, Mib1, Pwwp2a, AW209491, Aplf, Gm14325, Cep20, Cyb5r3, Sarnp, Ormdl2, Btg1, Prrc2a,
Ostm1, Etfrf1, Dnai7, Ube2d3, Ikzf5, Acadsb, Srrm2, Tsn, Serbp1, Gstt3, Atg2a, Clpx, Ubl7, Sema4f, Sema6a, Pdss2, Hpf1, Wdr62, Nolc1, Bambi, Zer1, D3Ertd751e, Edrf1, Brip1, Traip,
Arhgap33, Secisbp2, Asf1b, Cit, Brsk2, Ints13, Fgfr1op2, Zbtb37, Mettl17, Fyn, Cd79b, Zc3h6, Ssbp2, Rassf1, Exosc2, Tigd2, Zfp458, Mcrip2, Ctps1, Preb, Pag1, Pomt1, Mtfr1l, Adgrf5, Dynlt1b,
Xtbd1, Ccz1, Rrp9, Parp3, Depdc5, Tmx2, Med19, Ddx50, Rps17, Ptpdc1, Timm8b, Sdhd, Usp20, BC005624, Ccdc120, Dtx2, Nck1, Zranb3, Zfp937, R3hdm1, Zfp93, Btbd2, Fzd2, Sap30, Blvrb,
Snx16, Prpsap2, Rfx1, Ppa2, Erbb2, Kifc5b, Lamtor3, Ciao2b, Tedc1, Obi1, Adk, Txn2, Ruvbl2, Gys1, Ago1, Mrpl34, Abhd8, Ctdsp2, Habp4, Por, Idua, Dgkq, Rbm42, Rtf2, Zfp960,
Spdye4b, Rbak, Gm5617, Cep128, Mtx3, Kyat3, Abraxas2, Rpp21, Eml4, Suv39h1, Pex2, Ssbp1, Trappc11, Rwdd4a, Fbxo48, Prmt5, Rrp1, Atg16l1, Uqcc1, Radil, Sharpin, Maf1, Pmvk, Tuba8, Asxl2,
Asb7, Slc25a23, Hdhd2, Epb41l5, Smn1, Irgq, Tbc1d14, Rbm48, Pex1, Lsm5, Lonp1, Catsperd, Mdh1b, Fastkd2, Map3k8, Eif2s1, Atp6v1d, Rpl17, Scap, Capza1, Rmnd1, Dcph1, Aftph, Hddc2, Creb5,
Lsm4, Nipal3, Lonp2, Npat, Atm, Rhot2, Gm5165, Pofut2, Gpank1, Csnk2b, Ptpre, Pradc1, Cct7, Cep112, Dmxl1, B4galt3, Men1, Rdm1, Csf2, Armc9, Lrcol1, Amz2, Stk25, Cep152, Pacsin2,
Tpr, Odr4, Ddx10, Calm3, Vcpip1, Polm, Glrx5, Mertk, Slc16a12, Far1, Pa2g4, Klhl8, Tmem176b, Tmem176a, Tmem50b, Zfp445, Pgm2l1, Megf8, Nipa1, Leng1, Kansl2, Tom1l2, Drc3, Ttll7, Zfand6,
Cdk5rap3, Zfp931, Thada, Prxl2c, Thap12, Chmp5, Bag1, Plin3, Scfd2, Neil1, Cradd, Zfp24, Mtr, Ddx24, Kctd14, Hmgb2, Zfp84, Faf1, Zfp871, Tonsl, Szrd1, Rnls, Rpusd1, Chtf18, Neurl4,
2810408A11Rik, Unc13b, Hnrnpd, Flcn, Il18r1, Prdx3, Inpp5k, Prkar1b, Dnaaf5, Chct1, Psmb7, Cdh1, Piwil4, M6pr, Cenpu, Fbh1, Ankrd16, Prrg2, Nosip, Sh2b1, Tkt, Lrrcc1, Zfyve21, Isg20, Dyrk1a,
Cast, Mmadhc, Pet117, Kat14, Opa1, Mrpl21, Ighmbp2, Syvn1, Tspan1, Zscan25, Etv6, Arhgap12, Pnrc1, Gphn, H3c6, Eif4g2, Vcl, Rpl22l1, Nktr, Adck5, Dync1i2, Plk2, Wdfy2, Ikbip, Apaf1,
Pigu, Lmbrd1, Zbtb5, Ramac, Tmem115, Ubxn1, Ddi2, Smu1, Bod1l, Son, Gart, Zfp710, Acyp1, Sftpa1, Arhgef12, Pcbd2, Ddx5, Cep95, Plpbp, Fbxl19, Zfp146, Trak2, Zfp574, Mrpl17

Factor: Nkx2-1 (NK2 homeobox 1)
